Ino80 complex
Xenopus laevis, Gene Ontology annotations

A multisubunit protein complex that contains the Ino80p ATPase; exhibits chromatin remodeling activity.

Identifier: GO:0031011
Synonyms: INO80 chromatin remodeling complex
Parent terms: is a INO80-type complex; part of nuclear chromosome
Aspect: cellular component
Evidence codes: IEA electronic annotation

Genes annotated directly: part of, IEA (7):
- ino80.L (INO80 complex ATPase subunit L homeolog)
- ino80b.S (INO80 complex subunit B S homeolog)
- ino80e.L (INO80 complex subunit E L homeolog)
- ino80e.S (INO80 complex subunit E S homeolog)
- mcrs1.L (microspherule protein 1 L homeolog)
- mcrs1.S (microspherule protein 1 S homeolog)
- nfrkb.L (nuclear factor related to kappaB binding protein L homeolog)
